# prostaglandin metabolic process

Organism: Bos taurus
Source: Gene Ontology annotations
Aspect: biological process
Evidence codes: IBA biological aspect of ancestor; IDA direct assay; IEA electronic annotation; ISS sequence or structural similarity

The chemical reactions and pathways involving prostaglandins, any of a group of biologically active metabolites which contain a cyclopentane ring due to the formation of a bond between two carbons of a fatty acid. They have a wide range of biological activities.

Genes annotated directly (3):
- HPGD (15-hydroxyprostaglandin dehydrogenase): involved in, IDA PMID:16514200; ISS; IBA
- PTGR1 (prostaglandin reductase 1): involved in, IBA; IEA; ISS
- PTGR2 (prostaglandin reductase 2): involved in, IEA; ISS; IBA

Genes annotated directly: involved in, IBA (4):
- 20ALPHA-HSD (placental and ovary 20alpha hydroxysteroid dehydrogenase protein)
- AKR1C4 (aldo-keto reductase family 1, member C4 (chlordecone reductase; 3-alpha hydroxysteroid dehydrogenase, type I; dihydrodiol dehydrogenase 4))
- LOC132342107 (dihydrodiol dehydrogenase 3-like)
- LOC506594 (prostaglandin F synthase 1-like)

Genes annotated directly: involved in, IEA (4):
AKR1B1, AKR1C3, HPGDS, TNFRSF1A

Genes annotated directly: involved in, ISS (4):
ACOX1, GSTA1, LOC281806, LOC327709

Further genes annotated to more specific terms (12):
- CD74 (CD74 molecule)
- DAGLB (diacylglycerol lipase beta)
- PLA2G4A (phospholipase A2 group IVA)
- PRXL2B (peroxiredoxin like 2B)
- PTGDS (prostaglandin D2 synthase)
- PTGES (prostaglandin E synthase)
- PTGES2 (prostaglandin E synthase 2)
- PTGES3 (prostaglandin E synthase 3)
- PTGIS (prostaglandin I2 synthase)
- PTGS1 (prostaglandin-endoperoxide synthase 1)
- PTGS2 (prostaglandin-endoperoxide synthase 2)
- TBXAS1 (thromboxane A synthase 1)

Identifier: GO:0006693
Synonyms: prostaglandin metabolism
Parent terms: is a prostanoid metabolic process
Child terms with annotated genes: prostaglandin biosynthetic process (12)
